GO term: positive regulation of substrate-dependent cell migration, cell attachment to substrate
Species: Mus musculus
Database: Gene Ontology annotations
Description: Any process that activates or increases the frequency, rate or extent of substrate-dependent cell migration, cell attachment to substrate.
Identifier: GO:1904237
Synonyms: positive regulation of substrate-bound cell migration, cell attachment to substrate; up regulation of substrate-bound cell migration, cell attachment to substrate; up regulation of substrate-dependent cell migration, cell attachment to substrate; up-regulation of substrate-bound cell migration, cell attachment to substrate; up-regulation of substrate-dependent cell migration, cell attachment to substrate; upregulation of substrate-bound cell migration, cell attachment to substrate
Parent terms: is a positive regulation of cell-substrate adhesion; is a positive regulation of cell migration; is a regulation of substrate-dependent cell migration, cell attachment to substrate
Regulates: positively regulates substrate-dependent cell migration, cell attachment to substrate
Aspect: biological process
Evidence codes: IEA electronic annotation; IMP mutant phenotype; ISO sequence orthology

Genes annotated directly (3):
- Fbln1 (fibulin 1): involved in, ISO
- Fn1 (fibronectin 1): involved in, IEA; ISO
- Stk4 (serine/threonine kinase 4): involved in, IMP PMID:19073936
